Compound: PD183323
Species: Homo sapiens
Database: Probes & Drugs

Targets (4):
- HTR2B (5-hydroxytryptamine receptor 2B): biochemical pActivity 6.51
- HTR3A (5-hydroxytryptamine receptor 3A): biochemical pActivity 6.44
- HTR2A (5-hydroxytryptamine receptor 2A): biochemical pActivity 6.51
- HTR2C (5-hydroxytryptamine receptor 2C): biochemical pActivity 6.51
